# 1,4-alpha-glucan branching enzyme activity

Organism: Gallus gallus
Source: Gene Ontology annotations
Aspect: molecular function
Evidence codes: IBA biological aspect of ancestor; IEA electronic annotation

Catalysis of the transfer of a segment of a (1->4)-alpha-D-glucan chain to a primary hydroxyl group in a similar glucan chain.

Genes annotated directly (1):
- GBE1 (1,4-alpha-glucan branching enzyme 1): enables, IEA; IBA

Identifier: GO:0003844
Synonyms: 1,4-alpha-D-glucan:1,4-alpha-D-glucan 6-alpha-D-(1,4-alpha-D-glucano)-transferase activity; 1,4-glucan-6-(1,4-glucano)-transferase activity
Parent terms: is a hexosyltransferase activity
